# ZNF180 (zinc finger protein 180)

Organism: Homo sapiens
Source: ChEA3 tissue library, innate immunity
Content: genes co-expressed with the factor in samples of this tissue

Co-expressed genes (300):
ZNF569 KCNS1 ZNF551 NBPF17P AQR CNTRL ZNF717 CH17-8C20.4 RP11-114H24.4 IL17RE RP11-667K14.8 ZNF699 CDC5L OXR1 DMRTA2 RP11-529H22.1 ZNF530 DCAF12L2 ZNF81 FBXO16 FAM114A2 CTD-2331H12.8 ARHGEF3 ZCCHC9 RIPOR2
CARF RPS9P1 MNAT1 RASIP1 SLC30A6 C8orf88 MANEA RP11-383G6.4 SF3A3 BLK ZNF718 TRBV7-2 POC5 ACTL6A RP11-462B18.1 G2E3 ABHD14B NOC3L ZSCAN16 LTN1 CDKAL1 SMC6 SSX7 TOX4P1 FAM185A
RP11-453N18.1 GLE1 H2BC10 KICS2 ELMOD2 POLR2M MREGP1 ATE1 PEX3 USP28 ZNF227 ERCC8 WNT16 SRP54-AS1 MYO9A TRMT61B DIS3 TRNT1 RERG RP11-408A13.2 RLIG1 NAE1 CDC40 FNBP1P1 RFX5
RHOXF2B LINC00933 SLC67A2 TMED8 SP3 RPAP3 HMGN4 TP53TG3GP FIGNL1 CFAP52 XPO5 P2RY10 GTF2H3 LINC03042 RP11-1299A16.1 BAG5 PLRG1 LRRC18 RP6-166C19.12 RP6-166C19.13 RP6-166C19.15 RP6-166C19.19 RP6-166C19.21 MBNL3 ABCE1
RIF1 GABPA RP11-835E18.4 RP11-56L13.6 RP11-1437A8.2 RP11-1396O13.14 ZNF619 ZNF737 THADA LCN8 GPATCH11 RARRES2P6 XRCC5 IGKJ2 RP13-213K19.1 CENPC WDCP OR5AC1 RP11-97I14.1 RP11-368M16.8 AC004022.7 DEFA7P STAP1 CTD-2526A2.5 DAZ3
RP11-373F14.2 TRIM60P9Y HNRNPDLP3 RP11-476J6.1 RBMX2P4 RP4-710L4.2 AC087651.1 RP5-1051D14.2 AC027124.3 RP11-111A24.1 ABHD17AP7 OR6C73P PRAMEF11 RP5-1014O16.9 RP11-472F19.1 RP11-183E24.1 RP11-265D19.8 LCE4A RP4-668E10.2 RP11-79C6.1 RP13-77O11.8 SSX15P RP11-726G23.11 BNIP3P31 RP11-483E23.10
TUBB1P2 CH17-223I5.1 P2RX6 CYP4A44P CARNMT1 CLUHP2 TP53TG3HP HNRNPDLP1 RP11-1008M1.1 PIGQP1 RP11-134C1.1 COX6CP5 DEFB106A RP11-432M8.10 RP11-163I18.2 AC007967.3 RP11-598F17.2 CTD-2151A2.3 RP11-363G10.3 AC007967.4 RP11-125O5.2 RP11-366N18.5 TAAR7P TSPY25P YME1L1P1
TRMT13 DEFB117 RP11-480D4.5 RBBP4P6 DEFB133 RP11-292K15.1 TNFSF11 DLGAP5P1 RP11-37O16.8 USP9YP1 TOMM22P6 MTCO1P52 IGLL4P OR2AS2P RP1-197O17.3 RP11-944L7.6 RP13-177J6.4 RP13-34L8.7 RP11-66B24.3 RP1-140K8.3 RP11-641A6.8 AC009491.1 AL133475.1 CYP2C60P IGLV3-26
RP11-369J21.11 RP11-716D19.1 OR5BM1P AC063956.1 AC063956.2 RP11-568A7.1 RP11-744J10.2 CDY14P CDY23P NCSTNP1 RP11-21I4.4 SPRR2C USP9YP17 KRTAP19-6 RP11-82O2.2 IGHVIII-67-2 AC009161.1 AC009969.1 RP13-60P5.2 CYP3A54P RP11-25D10.1 RP11-42L13.2 RP11-467L19.6 LL22NC03-23C6.15 MTND4LP16
RP11-666A1.7 RP11-993B23.1 PHKG1P4 RP1-225L15.1 RP11-359P18.5 CTD-2194M22.1 CTD-2127O16.2 RP11-121C1.1 RP11-591L14.2 RP4-655L22.5 AL137164.1 CTC-457E21.7 RP11-192I24.1 RP11-443C10.3 RP11-90P16.2 RP4-730D4.1 RP6-29D12.2 ZYXP1 AC005042.3 CTD-2151A2.2 RP11-432M8.21 RP11-736N17.9 RBM22P7 RP11-225B17.1 RP11-617O8.1
AC063976.2 RP11-737G21.1 IGKV1-22 RP11-490D19.11 TRAPPC2P7 ABC12-47043100G14.2 AC005042.1 AC005176.1 AC006499.9 AC007322.5 AC008622.1 AC008641.1 AC009121.1 AC009947.5 AC010086.5 AC010141.8 AC010518.2 AC011380.1 AC012363.1 AC015818.6 AC016734.1 AC017019.1 AC018902.1 AC022210.1 AC026449.1
AC055866.1 AC069499.1 AC073130.2 AC087499.8 AC091304.1 AC098784.1 AC104581.1 AC105009.1 AC126407.1 AC137675.1 AL049872.1 AL135842.1 AL138751.1 AL158839.1 AL356135.1 AP001506.1 AP001888.1 BPY2DP BRK1P2 BTG4P1 CDY11P CDY19P CDY8P CH17-184J24.2 CH17-184J24.3
